Gene-disease associations from all sources, text mining included, DisGeNET
Organism: Homo sapiens

Renal cell carcinoma, solitary papillary type 2 (about 20% of patients): FH
Renal cell carcinoma, usually clear cell type: BAP1
Renal cortical atrophy: MUC1
Renal cortical microcysts: PEX1, PEX2, TTC37, INVS, NEK8
Renal cysts and diabetes syndrome: HNF1B, HNF4A, HNF1A, EYA1, PAX2
Renal disease (acute) NOS: CFH, KHK
Renal dysgenesis: HDAC1, ANOS1, FGFRL1
Renal dysplasia diffuse cystic: INPP5E
Renal function disorder: LCN2, SKIL
Renal hamartoma: CDC73, DIS3L2
Renal hemangioblastoma: VHL, EGFR
Renal hepatic pancreatic dysplasia Dandy Walker cyst: NPHP3, CEP55, NPHP3-ACAD11, TMEM67
Renal hypodysplasia: DSTYK
Renal hypoperfusion: REN, TRPV4
Renal hypophosphatemia: DMP1, ENPP1, FGF23
Renal hypouricemia: SLC22A12, SLC2A9, SLC2A6, PKD1
Renal involvement in scleroderma: COL18A1
Renal juxtaglomerular cell hypertrophy/hyperplasia: KCNJ1, SLC12A1
Renal pain: AVPR2
Renal sodium wasting: KCNJ10
Renal thrombosis: PROC
Renal tubular acidosis, distal, type 3: CA2
Renal tubular atrophy: MMP2, PRKCA, TGFB1, MMP24
Renal tubular defect: PHEX, SLC34A3
Renal vasculitis: HLA-DRB1, MPO, CCL2, CD163, CIC
Renin decreased: CACNA1H
Renoprival hypertension: CAT
Reoviral infection: CASP3, XPO5
Repeated pneumothoraces: FLCN
Resectable Dedifferentiated Liposarcoma: CTLA4
Resectable Intrahepatic Cholangiocarcinoma: CEACAM5, CEACAM3, CEACAM7, PSG2, TNFSF10
Resectable Malignant Liver Neoplasm: ACOT12
Resectable Neuroblastoma: MYCN
Resectable Renal Cell Carcinoma: KDR, VEGFA, CD274
Residual Tumor: CSF2, IL2
Residual ovary syndrome: BRCA2, CYP19A1
Residual pain: CDAN1
Residual schizophrenia: BDNF, HTR2A
Residue on Palate: TBX22
Resistin Measurement: FYB2, LINC00624
